Disease: retinitis pigmentosa 13
Species: Drosophila melanogaster
Database: Alliance of Genome Resources disease annotations
Description: A retinitis pigmentosa that has material basis in mutations in the PRPF8 gene on chromosome 17p13.3.
Identifier: DOID:0110403
Synonyms: PRPF8-RELATED CONDITION; PRPF8-RELATED DISORDER; RP13
Parent terms: is a autosomal dominant disease; is a retinitis pigmentosa
Evidence codes: IEA electronic annotation

Associated genes (1):
- Prp8 (pre-mRNA processing factor 8): implicated, CEA (PBac{UAS-Prp8.F2374L}unspecified) PMID:32424050; CEA (PBac{UAS-Prp8.H2369P}unspecified) PMID:32424050; CEA (PBac{UAS-Prp8.H2369R}unspecified) PMID:32424050; 7 more | implicated via orthology, IEA based on PRPF8 (Hsa), Prpf8 (Mmu), prp-8 (Cel)
